Disease: Hip Fractures
Species: Rattus norvegicus
Database: Rat Genome Database disease ontology annotations
Description: Fractures of the FEMUR HEAD; the FEMUR NECK; (FEMORAL NECK FRACTURES); the trochanters; or the inter- or subtrochanteric region. Excludes fractures of the acetabulum and fractures of the femoral shaft below the subtrochanteric region (FEMORAL FRACTURES).
Identifier: DOID:9007265
Synonyms: Intertrochanteric Fractures; Subtrochanteric Fractures; Trochanteric Fractures
Parent terms: is a Femoral Fractures; is a Hip Injuries
Evidence codes: ISO sequence orthology

Genes annotated directly (1):
- Itgb3 (integrin subunit beta 3): ISO from CTD PMID:17264806
